Organism: Danio rerio
Source: Alliance of Genome Resources disease annotations
Evidence codes: IEA electronic annotation

Associated genes (1):
- rps6kc1 (ribosomal protein S6 kinase B1): implicated via orthology, IEA based on RPS6KC1 (Hsa)

Disease: neurodevelopmental disorder with spasticity, thin corpus callosum, and decreased brain white matter
An autosomal recessive intellectual developmental disorder characterized by mild to moderate global developmental delay, mildly to moderately impaired intellectual development, and progressive spasticity of the lower limbs with hyperreflexia that has material basis in homozygous or compound heterozygous mutations in the RPS6KC1 gene on chromosome 1q32.
Identifier: DOID:0070697
Synonyms: NEDSCW
Parent terms: is a autosomal recessive intellectual developmental disorder
